Organism: Rattus norvegicus
Source: TFLink, small- and large-scale evidence

Targets (392):
Mat2a, Cemip2, Nhej1, Mau2, Smg7, Mllt11, Serp1, Gtf2h1, Samm50, Sfxn3, Cep15, Pafah1b1, Ciz1, Ccng1, Trim33, Hist1h2bo, Zfp91, Sp3, Usp48, Mertk, Rdm1, Ccdc47, Ngrn, Eif5a, Bin1,
Nsrp1, P2rx7, Dusp1, Sirt6, Tbc1d22al, Cotl1, Lyset, Scaf8, Eloc, Mme, Cdc42se1, Rnaseh2a, C5h9orf43, Ggnbp2, Dhdh, Moap1, Prr11, Fbxo30, Mylip, Phyh, Cntrl, Mrpl34, Rps24, Csrnp2, Ctsf,
Klf6, Cux1, Eif4a1, Brpf1, Pradc1, C14h5orf52, Gabarap, Ogfod3, Tmem88, Pcdh7, Sugp1, Tmed5, Snx5, Ptges3l1, Ankrd37, Polr3g, Snrnp70, Pole4, S100pbp, Tprg1l, Ddx6, Jrk, Ctdnep1, Rack1, Micu3,
Cep120, Fhl4, Chd2, Sod2, Gpx4, Ndufv2, Dnajc14, Kiz, Prdx2, Rpl6, Kctd11, Ufm1, Sall2, Prr13, Arfrp1, Pa2g4, Atxn10, Zfat, Pole3, Ahsa1, Scyl1, G2e3, Fam43a, Mgme1, Rars2,
Dnajc19, Unc13b, Slc20a1, Slc66a2, Hps5, Prkag1, Tmem263, Ncoa1, Dst, Tkfc, Sgf29, Plec, Epc1, Ncald, Rpl11, Rhog, Zfp709, Yod1, Mtmr9, Mgrn1, Zbtb5, Sparc, Serinc3, Dlat, Rab1a,
Zbtb21, Eef1akmt2, Traf7, Srsf7, Ttc39d, Banp, Ppdpf, Glb1, Apbb3, Saa4, Abhd8, Bloc1s6, Lgr4, Pex11b, Tbc1d22a, Ssh1, Cnot4, Orc3, Mdm2, Rarb, Taf12, Ndufab1, Fech, Tgfbrap1, Pik3r3,
Tusc3, Swt1, Gnl1, Cpsf7, Yars1, Cilk1, Rft1, Bud23, Slc31a1, Rnaseh2b, Mettl26, Vdac1, Arid5a, Vipas39, Itgav, Slbp, Lmna, Magi2, Impdh2, Rgs4, Tigar, Trmt13, Sox6, Acap3, Rab10,
Col5a1, Smim10l1, Taf13, Baalc, Tob2, Bbs10, Ppp1r15a, Ddx24, Hbp1, Ppp1r37, Tpm3, Cry1, Ing5, Inpp5e, Repin1, Rgs2, Pum2, Erbb3, Rwdd1, Acadsb, Fem1b, Inka1, Ifngr1, Usp4, Afg2a,
Rnaseh1, Rbm6, Mtf2, Ankrd10, N4bp2l2, Pcf11, Med15, LOC100912365, Cep95, Bcl2l13, Mapk1, Tmprss5, Snrnp35, Hnrnpu, Comp, Eapp, Rnf7, Msra, Znf768, Pfkfb2, Hectd2, Iba57, Srsf3, Prr3, Smarca5,
Pdxk, Sde2, Zscan12, Smarce1, Uspl1, Ddx5, Det1, Rps6kb2, Tyw5, Scand1, LOC100910554, Osbpl1a, Hsd17b11, Egr3, Ttc19, Phaf1, Ccm2, Gpn2, Ppp6r1, Hsp90ab1, Rexo4, Mpg, Selenos, Zfp292, Timm22,
Rnpc3, Hist1h2bq, Dnaja1, Kmt2e, Cabp2, 2510039O18Rikl, Sdhaf2, Capn5, Fut8, Ywhaz, Rprd2, Crot, Tra2a, Nsmce2, H2ac4, Gtf3c6, Rsrc2, Nop56, Sirt3, Rabggtb, Hist1h1d, Kat6a, Serinc1, Polr2a, Arhgap12,
Zfp24, Ptma, Amdhd2, Luc7l3, Mia2, Stt3b, Ost4, Klhl9, Fancl, Dusp10, Stag1, Hexa, Marcks, Pcbp2, Rbm14, Rara, Rnps1, Rere, Psmd1, Fus, Traf3ip3, Nedd4, Skp1, Pced1a, Sfswap,
Mgat1, Zfp706, Frmd3, Ifrd2, Stat3, Echdc3, Canx, Kidins220, Adamts20, Nmrk1, Neb, Nuak1, Chchd1, Rpl41, Miso1, Ube2d3, Actb, Hspa13, Glyr1, Rsrp1, Acp2, Tubb4b, Armc8, Ddr1, Cox4i1,
Setd5, Aldh3a2, Rbms3, Mdm4, Psmd13, Mak16, Tmed10, Ddah2, Trip12, Echdc1, Lgi4, Rnf214, Dusp18, Wdr7, Septin7, Creld1, Id1, Pym1, Hexd, Hdhd2, Naxd, Kntc1, Adamts1, Safb2, Psap,
Pusl1, Washc5, Tmx3, Zscan26, Zswim7, Lancl2, Mblac2, Ubn1, Lrrtm2, Add1, Hexim1, Ddit4, Akt3, Dhcr7, Eef2, Agbl5, Rps6ka5, Cox20, Fzd1, Eif2a, Sod3, Fbh1, Pnn, Efcab6, Dnai4,
Ltbr, H3c15, H4c2, Nr4a1, Ccdc127, Rapgef6, Cltc, Slc9a1, Eci2, Stk10, Aaas, Zgpat, Tnfaip8l1, Sdha, Dnm1l, Egfl8, Mtfr2

Transcription factor: p300
